GO term: extrinsic apoptotic signaling pathway via death domain receptors
Species: Canis lupus familiaris
Database: Gene Ontology annotations
Description: The series of molecular signals in which a signal is conveyed from the cell surface to trigger the apoptotic death of a cell. The pathway starts with a ligand binding to a death domain receptor on the cell surface, and ends when the execution phase of apoptosis is triggered.
Identifier: GO:0008625
Synonyms: induction of apoptosis via death receptors
Parent terms: is a extrinsic apoptotic signaling pathway
Child terms with annotated genes: TRAIL-activated apoptotic signaling pathway (3)
Aspect: biological process
Evidence codes: IBA biological aspect of ancestor; IEA electronic annotation; IEP expression pattern

Genes annotated directly (1):
- IL18 (interleukin 18): involved in, IEP PMID:11131641; IEA

Genes annotated directly: involved in, IBA; IEA (5):
CASP8AP2 DEDD DEDD2 FASLG TNF

Genes annotated directly: involved in, IEA (9):
DAXX DELE1 TRADD FADD DDX47 NGF CASP8 GABARAP BLOC1S2

Further genes annotated to more specific terms (2):
- LOC100688321 (tumor necrosis factor receptor superfamily member 26-like)
- ZDHHC3 (zinc finger DHHC-type palmitoyltransferase 3)
